Organism: Gallus gallus
Source: Gene Ontology annotations
Aspect: cellular component
Evidence codes: IBA biological aspect of ancestor; IEA electronic annotation

Genes annotated directly (2):
- HAPLN4 (hyaluronan and proteoglycan link protein 4): is active in, IBA | located in, IEA
- TNR (tenascin R): located in, IEA

Genes annotated directly: is active in, IBA (6):
ACAN, BCAN, HAPLN1, HAPLN2, NCAN, VCAN

GO term: perineuronal net
A dense extracellular matrix (ECM) that forms around many neuronal cell bodies and dendrites late in development and is responsible for synaptic stabilization in the adult brain.
Identifier: GO:0072534
Synonyms: PNN
Parent terms: is a perisynaptic extracellular matrix
